Organism: Mus musculus
Source: RegNetwork

Targets (16):
Actl6a, Actl6b, Arid1a, Baz1b, Chaf1a, Phf10, Smarca2, Smarca4, Smarcb1, Smarcc1, Smarcc2, Smarcd1, Smarcd3, Smarce1, Tfcp2l1, Top2b

Regulator: Smarcd2 (SWI/SNF related BAF chromatin remodeling complex subunit D2)
